microRNA set: GCCUGUC
Species: Sus scrofa
Database: miEAA, miRBase Seed family mature

microRNAs (1):
ssc-miR-214-5p
